Organism: Arabidopsis thaliana
Source: miEAA, miRBase Seed family mature

microRNAs (2):
ath-miR171a-3p ath-miR170-3p

microRNA set: GAUUGAG
